TG(20:4(8Z,11Z,14Z,17Z)/22:2(13Z,16Z)/22:5(7Z,10Z,13Z,16Z,19Z))
Homo sapiens, Harmonizome dataset HMDB Metabolites of Enzymes

Link: http://www.hmdb.ca/metabolites/HMDB55638
Set type: metabolite
Association: protein-metabolite associations by manual literature curation
Measurement: association by literature curation

Genes (34):
MGLL, CPT2, LIPC, LIPE, APOA5, LIPA, SLC27A1, APOB, CETP, DGAT2, MOGAT3, MOGAT1, CEL, LIPF, MTTP, P4HB, CES1, APOC3, PNLIPRP1, APOA1, PLB1, PNLIP, APOE, DGAT1, CPT1A,
CD36, PNLIPRP2, CPT1B, PNPLA3, APOA4, LPL, MOGAT2, LIPG, PNPLA4
